Set: 15474998-tableS1c
Species: Mus musculus
Database: Enrichr library GeneSigDB
Study: PMID:15474998
Set type: gene signatures transcribed from tables of published papers
Resource: https://pubmed.ncbi.nlm.nih.gov/22110038/

Genes (2241):
Dedd Usp7 Gtse1 Naa60 Tnfrsf11a Sinhcaf Zswim1 Myl3 Msrb1 Cd8b1 Nup85 Nab1 Rad23b Man1a Ogfr Psmc6 St8sia4 Ppp1cb Xrcc1 Pdhb Eif3b Sart3 Itgb1 Utp14a Fkbp5
Uba1 Dipk2a Coa3 Lima1 Npc2 AC131178.3 Kcna7 AC158402.1 Pon2 Fshb Clp1 Prim2 Mdm4-ps Bmyc Ccna2 Ddx21 Tcirg1 AC124198.1 Ctsh Fbxo45 Fabp5 Tnnt3 Lsm8 Gm26330 Sqle
Txnrd3 Adam10 Ube2m Sdhd AL589670.1 Rnf11 Mrpl49 Eprs1 Arfrp1 Egfl8 Glb1 Use1 AC122481.1 Ptcd2 Hivep3 RP23-161B9.5 Eno1 Herc1 Cwf19l1 Gabrd AC166351.2 Zranb2 Znrd2 Tbcb H2ac25
Srsf7 Gadd45a Ltb Rhot1 Trnt1 Gmip Ric8a Rab7 Pkp2 Ifna5 Kcnj4 Mat2a Tead2 RP24-201D17.1 Gli2 Prrc2a Snrnp40 Xrcc6 Cdc37 Dcun1d5 Col5a1 Pcx Top1 Coro1c Fam151a
Cxxc1 Csf1r Pld4 AI324046 Nrl Ptov1 Mia2 Anapc5 Ccni Pip5k1a Col26a1 Large1 Il10rb AC155252.1 Rpusd4 Tmem179b Rbbp6 Uqcr10 Ewsr1 Cpxm2 Lman2 Hjurp Gpr137b Elavl1 Rbl1
Ube4b Ldb1 C1qa Tcea1 1810009J06Rik Anxa1 Cpsf3 Krt20 Trmt2a Kif23 Psmd4 Ppp1cc Ptp4a2 Cpq Vars1 Lpar1 Mrm3 Nefm Serpina5 Fez2 Tcn2 Gspt1 Bop1 Flnb Fh1 Eif3g
Ndufb8 Paqr7 Babam1 Ctbp1 Prpf6 Rxra Nop16 Gast Nap1l1 Col18a1 Csrp2 Hexa Arf4 Pom121 Def8 Psma2 Otud5 Stab1 Itm2b Dcps Gatd3a Taldo1 Pgk1 Rplp1 Ints3
Vamp8 Farsa Mzt2 Snord57 Urod P2ry2 Tmem205 Rpn1 Slc2a1 Asb3 Tpra1 Atp2a1 Srsf6 Mgat1 Ubxn6 Cops7b AC162391.1 P2rx4 Neu1 Acp2 Endou AC132577.1 Naxe Csf2ra Clpb
Crlf3 Csnk2a2 Pi4ka AC140374.2 Ddx3x Tsx Cnn2 Wdr13 Sertad1 Cox7c Cox6c Yju2 Xirp1 C3ar1 Septin9 Cox7b Acox1 Ly6a Mir705 Abcb10 Nop2 Ndufb3 AL627104.1 Iqgap1 H2-L
AC159308.1 Hk2 Stmn4 Ndufb2 Fgfr1 Anp32a Oaz3 Gnptg Kank3 Serinc3 Vma12 Gorasp2 Tgfbr3 Hnrnpa1 Slc25a39 Sun1 Lgals3bp Mthfd2 AC147623.2 P3h4 Cdk1 Prdx2-ps2 Tmem41b CT485788.2 Vasp
AC107757.1 Ptpn9 Sec31a Sqor Qsox1 Tanc1 Drg1 Gatm Cox17 Mydgf Fam167b Rps6ka2 Zbtb16 Cyth1 Slc23a2 St6gal1 Tab2 Gps1 Pdf Tubgcp4 Vps53 Unc93b1 Cep350 Isyna1 Yy1
Basp1 Crct1 Rps3 Atxn10 Gngt2 Gar1 Hibadh Nampt Ssrp1 Myo10 Gpsm3 Pkm Prdx6b Surf2 Ezh2 Ndufs1 Gns Etfa AC152825.1 Nkiras2 Ahcyl1 Plcb3 Topbp1 Ube2o Hadhb
Grsf1 Raet1d Septin4 Ndufb6 Ifitm6 Tns2 SNORA11 C1qb Cd2 Pdk3 Etf1 Lbr Cad Mrpl48-ps Capn3 Ly6e Polr2h Psme1 Sstr5 Pdrg1 Capza1 Abracl Efna4 Ro60 Nrp1
Shc3 Ifrd2 Man2b1 Lgals3 Jam3 Rangap1 Plod3 Nt5c3b Septin5 H2-T3 Ik Yars1 Ca2 Ccnf Irs2 Alcam Eif2b4 Rpl36al Pold2 Psmg4 Lcn5 Anxa4 Srsf9 Rhoa Ube4a
Eif3d Tmem167 Psmb4 Atp6v1a Nusap1 Nek2 Aldoc Tenm4 Hdac2 Atf2 Dr1 Naga AC174479.2 Cbx5 Ilkap Sfmbt2 F10 Gpc1 Psmc1 Pdcd5 H2-K1 Tacstd2 AC158155.1 H2-DMb1 Cebpa
4933407I18Rik Ints7 Gng4 Azgp1 Cdca8 Nap1l4 Bpnt2 Zfp871 Clcn3 Map6 Gdap2 Lss Kmt5a Cggbp1 Rabac1 Dhrs3 Aldoa Gla Zmat3 Slc25a4 Mrps17 Il36rn Pcsk5 Rgl2 Gnb3
Il13ra1 Hmgcs1 Tmpo Qki Mecr Ebi3 Zc3h15 Cd37 Sh2b3 Hmgb1-ps1 AC156953.4 Dnajc8 Ksr1 AC158673.1 Fmo5 Gcg Zfp61 Kpna2 Hmbs Homer3 Cwc22 Cadm1 Hcfc1 Snord34 Rala
Tmem70 Fdx2 Tnp2 Renbp Pfdn6 Irf8 Tnpo2 Arln Btbd17 Slirp Calm3 Lypla1 Pum2 Snx2 Rars1 Ggt5 Psmc5 Kif2c Cdk4 Slc25a36 Ndfip1 Pkp4 Snora62 CAAA01128729.1.15794.1 Lasp1
Hif1a Map3k6 Ilf3 Sult1b1 Entpd1 Siah1a SNORD20 Ccnl2 Cops5 Tomm40 Ptpn6 Dnase1l1 Glrx3 Ugdh Litaf SNORD14 Cdc42ep4 Ntrk2 Siva1 Cwc15 Pdxdc1 Morf4l1 Lamtor1 Bzw1 Cd3g
Clns1a Ndufs6 H2-DMb2 Ss18 Dio2 Myo7a AL672084.1 Apex1 Enoph1 Ubfd1 Ppp2r5a Setdb1 Hnrnpm Pde6d Bcl10 Nfe2 Adam3 H2bc22 Ankzf1 Klf6 Tnip1 Hcfc1r1 Tm2d3 Dhrs7b Arpc1b
Plk1 Aanat Nek4 Emp3 Rrp1b Adam5 Ankfy1 Jund Bola2 Ceacam2 Btf3 Dynll1 Tubb2b Gjb2 Ppp2r5c Wdr45 Kdelr2 Gna12 Aurka Tsr1 Syk Dlg3 Suds3 Tysnd1 Aprt
SNORD36 Sfpq Rps19 Rpl30-ps1 Banf1 Acp1 Iglc2 Atp6v0d1 Skic8 AC158121.2 Zfr Dnm1 H2az1 Fdft1 Id1 Cyb5r1 Aurkaip1 Thap4 Spdl1 Cyfip2 Nipbl Bglap3 S100a13 Rrad Ighv2-4
Nudcd2 AC098722.1 Sf3b5 Sit1 Faf1 SNORA77 Unc119 Brd7 Mrpl13 Gabarap Batf Hamp Spout1 Macir CT009754.1 Ran Ddx47 Nagk Asf1a Clk2 Znrf2 Lipc Sec23ip Samhd1 Eif1b
Foxk2 Mars1 Ltap1 Fam120a Eid1 Ndufa9 G0s2 AC145168.1 Sat1 AL672182.3 5031439G07Rik Cdhr4 Cd9 Copz2 Ifna1 Sumo1 AC115631.3 Bag6 Ltc4s Hmgn5 Hacd3 Myo5b Aamdc AC154586.1 AC158673.4
Cdip1 Uhrf1 Sema6a Ifi27 Scn8a Psca Adcyap1r1 Fnbp1 Scarb2 Pirb Dhx30 Gstm1 Grina Casp2 Foxo3 E2f8 Cdc42se2 Foxm1 Naa40 Pcbp4 Chrne Ssr1 Xpot Cyp4f13 Ung
AC159290.3 Hars1 Api5 Vps4b Orc6 Lsm1 RP23-110F21.3 Tnfrsf1b Amd-ps4 Cntrob Nup35 Hoxb6 Pitpnb Rrm1 Rnf13 Mrpl41 Rpl29 Tmem123 Ccl2 Arl5a Swi5 Wwc1 Rangrf Ankrd10 Tbc1d22a
Erp44 Arhgef1 Rps15a Blmh Hdhd5 Eif1 Hbs1l Mrpl38 Mcl1 Xist Asf1b Prpf8 Psmd7 Rps5 Rdx RP23-298F22.4 Dnttip2 Ywhag Itgax Ace Itsn1 Pheta1 AC151989.1 Pdk1 Emc8
Nfya Fam3a Set Dek Zc3h14 Mmp17 Pofut2 Farsb Srm Slc1a5 Zfand5 Tsc22d4 Atp5if1 Sh3rf1 Papola AC161807.1 Cyp2f2 Aph1a Npy Mdfi Nop10 Scaf11 Bacc1 Lrp1 Exosc5
Extl3 Sirpa AC147029.1 Ccnd1 Sap30l Rpa2 AC122291.2 RP23-459F14.1 Dctpp1 Fmc1 Nsmce4a AC130210.1 Plxnd1 St3gal1 Yipf1 Syt5 Slc22a6 Tsfm Kat2b Sycn Cbx6 Myo1f Pou6f1 Aym1 Cyrib
Pdia3 AC158913.1 AC163389.1 Eif2s3x Ndufab1 Dld Fdps Atp6v0e Tmem126a Ciao2b Ckap2 Mfhas1 Copb1 Aifm1 2410002F23Rik Polr1h Snord95 Tollip Pcdha11 Tnpo3 Tyms Abcf2 AC164607.1 Itgb1bp1 Ap1s1
Nras Psmb7 Lgmn Kdm5d Syngr1 Tnpo1 Nr1h2 Eif2ak2 Rbx1 Tspo Snx5 AC151908.1 Wbp2 Rbm14 Hpcal1 Pfkp RP23-50H13.3 Itpr2 R3hcc1 Flt4 Kpna3 Cdc20 Bmpr1b Erp29 Zfp639
Dhx9 Josd1 Sesn1 AC102441.1 Polr2f Slc7a8 AC113961.1 Sgpl1 Mrpl21 Ap1g1 Eif3a Cep295nl Ect2 Tial1 Nf2 Acrbp Arnt Aimp1 Haus3 Fignl1 Ccdc50 Stat6 Mdfic Rcor1 Cct6a
Mrpl30 Kitl Dnajc9 Cpd AC122881.1 Naca Rex1bd Dcaf12 Impdh2 Ptprv Ube2j2 Alx3 Sptbn1 AC139042.1 Reep1 RP23-365O18.1 Itgb2 Ndufb10 NAT6 Sms Unc50 Tpm4 Myd88 Casp9 Zfp59
Slc15a2 Crat AC158360.1 Slc6a13 Actl6a AC120404.2 Prph Cdca4 Myadm Tox4 Hcls1 Lst1 Rnf4 Ywhae Shc1 RP23-465K20.3 Tipin Aldh7a1 Lsm3 Smc4 Mpp1 Tcp1 Prr13 Txnrd1 Ralb
Eif5 Klk1b3 Hoxa7 Preb Smarca5 Rtcb Psmc3 Nup107 Hira Cytip Prdx4 Csnk2a1 Rpl10a Ppp4c Polr2d Hpca Mrpl24 Cdc34 Brix1 Snap47 Diaph1 Chchd10 Cd247 Mycs Ckb
SNOMBII-202 Ier5 Pnp2 Tubb5 Zmynd11 Ahnak Aars1 Ifngr1 Gnb5 Cpsf7 Psmb8 MMU-MIR-106B Anp32e Eif3m Pla2g5 Rbm17 Rras Atp5f1a Pitpna Hopx Stag2 Dsc1 Top2a Mrps12 H2-M3
Kcnh1 Acvrl1 Rsl24d1 Calca Rac2 Mybl2 Ifi35 Slc7a7 Dgka Ppa1 RP23-426M5.1 Tcf19 Cd28 Hoxb9 AC157554.1 Hax1 Sgk1 Tnfrsf8 Anxa6 S100a10 Apc2 Blnk Pea15a Asxl1 Sema3f
Pdzd11 Efl1 H1f2 Syt10 Atp5f1e Tulp4 Pdgfa Gtf2a2 AC025669.4 Hdlbp Idh3a Dtymk Nid2 Josd2 Shmt2 Adpgk Srcin1 Timm23 Arhgef7 Apobec1 Ldha-ps Rab10 Il1b Rps6 Ubl3
RP23-148P12.3 Krt84 Atp1a1 Clgn St3gal6 Ostc Snd1 Coq4 RP23-402K11.1 Gadd45b Slc39a8 Ybx3 Ruvbl2 Lcp2 Mpo Mindy1 Gpn1 Tnfsf12 Nphp1 RP24-188M1.3 Matr3 Thumpd3 Scd2 Bax CT571277.2
RP23-265P8.1 Kpnb1 Rps12 Rassf5 Cdc45 Rpl8 Ghr Lep Mapre1 Psmd12 Cox7a2 Ptms Timm17a Sec11a Hat1 Spns1 Slc12a5 Alyref Hspa4l Mrpl23 Tfdp1 Dnajc4 Cks1b RP23-103D7.2 RP23-176J13.3
Sprr2j-ps Ubqln1 Mmp9 Apmap Vav1 Mcm5 Cyp2d33-ps Serpinb6a Klk8 Mrpl45 Gclm Comtd1 AC159277.2 AC147239.2 Anln AC090887.7 Fxr2 Paip2b Slc25a5 Cd276 Sec23b Pex11b Csnk1a1 Dhodh Pdcd2l
Commd2 Gpr12 Rab20 Inpp5b Eif3l Ube2a Adgrb1 Mrto4 Myh9 Atp6v0a1 Adam15 Hsd3b7 Sf3a1 Ctsk Rhoc Atf3 Plekho1 Chtf8 Kif4 Acin1 Rpl22 Eftud2 Sumo3 Pdap1 Usp34
Birc2 Msmo1 Hnrnpk Apoa2 Ctbp2 Pmp22 Synj2bp Anapc1 Mrpl33 ADSS Cd47 Tsr3 Eloc Mdh2 Tmed7 Mybbp1a Arhgdia Cbfb Prkcq Chordc1 Cep295 Pstpip1 Wdr26 Atp6v1e1 Abcc1
Chka Grb10 Gart Sack1e Cd68 Adar Bnip1 Ext1 Ostf1 RP23-58C21.2 Prelid3b Incenp Ptpn1 Srpk1 Gnl3 Nherf1 AC119205.1 Aco2 Pdc Zbtb14 Etfb AC084109.5 Tmx2 Septin7 H2bc4
Mfge8 Afp Gaa Cd72 Insl3 B2m Zfp36l1 Snrpa1 Birc5 Dnajc7 Adam8 Gars1 Sucla2 Hacl2 Glod4 Dcaf1 Pdzk1 Mpeg1 Lxn Cd44 Klf9 Gtpbp4 Cd81 Bag2 Mknk2
AL732330.1 Zfp706 Specc1 Mafb AC167036.1 Rbck1 Il4ra G3bp1 Agap3 H2ax Ets2 Pla2g4a Pcna Rhox6 P2rx1 Ccnb1 Tram1 Ap5s1 Ypel3 Xpo1 Lsp1 Atp5mj Insrr Ahcy Ndrg1
Dnmt1 Rgs10 Lsm14a Scpep1 Uqcrq Mrpl52 Aplp2 Rpl37a Eif2b5 Ago2 Acyp1 Oga Zrsr2-ps1 Imp4 Ruvbl1 Slc6a8 Nans Rpn2 Palm Taok3 Ndufv2 Hnrnpd Cndp2 Ola1 H2-Ab1
Clk1 AC154824.2 Pbrm1 Snord22 Nsmce1 Ikbkb Senp3 Eif4e Gpaa1 Pdgfrb Folr1 Inpp5d AC124730.7 Cuta Dbi Ythdc1 Tada1 Hspa9-ps1 Wars1 Dhrs4 RP24-252K15.1 Anxa8 CT030728.1 Fxyd5 Polr1c
RP23-162K2.4 Anp32b Flii Myo1e Dnah8 Casp3 Slc46a1 Trim27 Timm8b Gdf3 Myo1d Tpi1 Yipf5 Npc1 Map4k4 Psat1 Plk2 AC101685.1 AC102561.1 Lgals1 Zbtb45 Elp3 Pcp4 Uqcrc1 Cnot1
Btd Psmb2 Stard7 Rbm39 Zscan21 Stub1 Ppp1r17 Pura Arsa Dck Tmx1 Galm Ndufs5 Ptk2 AC122503.1 Snrnp25 Mrpl4 Arih1 RP23-297J14.5 Ddx1 Slk Atp5mk AC115820.1 Rpl39l Pfdn2
Eepd1 Hsph1 Tbpl1 Srrt Thoc3 AC135292.1 Fgf11 Elof1 Ndufs2 Mrpl20 Tmco1 Ndufa5 Fkbp4 Arid1a Rab3d Mef2c Nubp1 Memo1 Med22 Kcna6 Lilrb4a Rab11b Znrf1 Otud4 Cx3cl1
Ero1a Agtrap Odc1 Tpst1 TPT1P Prmt1 Dnajc2 Ubxn4 Coro1a Hagh Mprip RP24-255G1.8 Cstb Utp20 Ptprcap AC164315.1 Cct3 Actr10 9930111J21Rik1 Btk Stx4a Alas2 Zcrb1 Pycr2 Csf2rb2
Cx3cr1 Pi4k2a Tomm7 App Xbp1 Ncdn Gosr2 Krr1 Tceal9 Plac8 Skp1 Pld3 Cnbp Rps26 Anxa3 Tubb3 Tfip11 Rbbp4 Selplg Ctss Strn3 Map2k5 G6pdx Itgal Srsf2
Ufm1 Eef2k Tmed2 Pou2af1 Mrpl2 Twf2 Urm1 Sct Smarcc1 Trim47 Rsu1 Ddx39b AL596382.1 AC159649.1 Map2k3 Sipa1 Rpl32 Gps2 Pdha1 Ccl3 Csk Ipo4 Prkcsh Chtop Bub3
Polr2e Hoxa4 Aqp9 Prdx5 Bud31 Cited2 Hpd Tnfsf9 Kcnb1 Ppp5c Zfp934 Rrm2 Ints5 Mrpl53 Fam3c AC114425.1 Vtn Ppif Wasf2 Sephs2 Hint1 Mad2l1 Cmpk1 Clcn7 Cdc5l
Hnrnpa2b1 Nhp2 M6pr AC107815.1 Bub1 Psmb1 Esyt1 Spats2 Smndc1 RP23-81P12.12 Ddost Sfrp4 Rpl24 Rps6ka1 Klf2 Psmd5 Kcnj1 Aldh2 Uba2 Bcap29 Csprs Cd151 Itga3 Ccl17 Sae1
Dpm1 Mark3 Ier3 St3gal5 Ssna1 Cyb5b Nudt9 Parl Sec61a1 Pak4 Mrps21 Cd48 Sdhc Tars2 Il11 Cdh4 Arhgdib Shmt1 RP23-289L21.4 Hspa4 Sf3b6 Capzb Actr2 Ptpn22 RP23-174D11.2
Fkbp3 Helb Nucks1 Ddx19a H2-Eb1 Abl1 Egr2 Atp1b3 Rgs19 Slc25a11 Ptgis Myef2 Rbmxl1 Apoe Folr2 Fgr AC127423.1 Slmap Epn1 Rbbp7 Cct7 Krt16 Clptm1l Ftl1 Ckap4
Rxrg Pdia6 Rpl22l1 Usp1 Cuedc1 Pmf1 Chek2 Itgb5 Prol1 Mras Rab34 Fxyd2 Mcm10 Ifi204 Emp1 Isg15 Gtf3a Rps27 Nme2 Cdc42se1 Imp3 Aif1 Marcks Rnaset2a Rin2
Eif3c Mmp12 Gsta1 Tnxb SNORA40 RP23-397G5.1 Zdhhc16 AL672269.1 Adarb1 RP23-396N8.2 Plin2 Arglu1 AC168060.2 Eif3e Ptpn18 Dynlt1c Rad50 Copa Tk2 Nherf2 Polr2m Nnat Dusp6 Hsd17b8 Tgif2
Drc4 Itgae Mapt Irag2 Sncg Ifi205 Pola2 AC124134.1 Stim1 AC154608.1 Fzd9 Ythdf1 Plk4 Ilk Itgb7 AC131120.1 1110004F10Rik Nfia AC140047.1 Nde1 Rgs4 Hspe1 H2-Q7 Alpl Acsl5
Myh8 Slc11a1 Hnf1b Cherp Nhsl3 Hsp90ab1 Smarca4 Tsc2 Tnnt1 C1qc Capza2 Noc4l Atp5f1c Ccl25 Trim28 Fam76b Hp1bp3 Faah Bid Cdt1 Epb41l1 Vldlr Hnrnph1 Gtf2h4 Cd79b
Ikbke Tpp1 Nup50 Tln1 AC126454.1 Lmx1b Cort Dpm3 Stau1 Marchf5 Miox Psmg1 SNORA66 Son Pigq Gpi1 Lilra6 Mrfap1 Ina Cd53 Prkcd RP23-286C19.2 Stam2 Dnal4 Baiap2 Pttg1
Ei24 Prdx3 Hsd17b11 Bcat1 Nrdc F7 Eif4g1 Plin4 Septin2 Ivl Ndufc1 Calm2 Nrap Ssr2 Ppm1g RP24-92L16.2 Manf Cybb Cst8 Anxa7 Slc31a1 RP23-136C22.3 Aldh9a1 Clic3 Psmd14
Eif1a Srsf11 Lcp1 Faap20 Tep1 Sidt2 Txndc5 Mapkapk2 Cnot3 Serpind1 Cisd1 Zfp622 Srsf5 Cct5 Mrpl37 Commd4 Morf4l2 Atp5pf Ptafr Magoh Grn Tfrc Pcbp2 Cfap20 Caprin1
Pdlim1 Txndc12 Bnip3 Snrnp27 Dnaja3 Fam98a Wbp11 Cct4 Mark2 Crybb2 Pola1 Cs Sftpb Rfxank Cul2 Pdxk Pold4 Tars1 Ak2 Rfc1 Sema4a Crip1 Ddit4 Cd40 Acaa1a
Mki67 Ramp3 Suclg1 Ins1 Arpc3 Hmox2 Adss1 Sltm Csde1 Ctsz Cstf1 Cct8 Aldob Cebpb Homer1 Sf3b3 Usp8 Tgfbi Snora64 Pafah1b2 Irgm2 CAAA01203447.1.8274.1 Hnrnpll Lmnb1 Vta1
Bcap31 Bach1 Prps1 Inpp5k Ctsd Scarb1 Zfp36l2 Gzmd Saa2 Pold1 Tcf4 Vrk3 Ptpn5 Ctcf Wfdc21 Klf10 Pole3 Pcyt2 Fads1 St13 SNORA2 Eef2 Gk Shisa5 Slc38a2
Slc50a1 Cops4 Rprd1b Tbrg1 Mcm4 T2 Thrap3 Cfap68 Cdc6 Irf7 RP23-87L24.2 Lrba AC123856.1 Rbm38 Prkar2a Gpx3 Cd93 Rad51 Alppl2 Idua Cd300c2 RP23-108H7.2 Cdc25a Nars1 Gon4l
Gpr33 Lat2 SNOU89 Krtcap2 Larp7 Celsr2 Trmt1 Gm2a Pfkl Mrps14 Copz1 Adrm1 Naglu ODZ1 Pde9a Cdc25c Mrpl51 Usp21 Fgf1 Cars1 B4galt6 Ctf1 Nfic Vamp3 Guca1a
Mapk1 Fdxr Chchd3 Samm50 Crnkl1 Ivns1abp Kmt2a AL731687.1 Capn2 Fasn Cdk2ap2 Mrps11 Rbm8a2 Cox18 Kazald1 AC156506.1 Smim14 Rasgrp2 Vps25 Itpa Mok Ptprb Acot7 Psph Tagln2
Puf60 Cetn3 Bzw2 Hsp90aa1 Metap1 Polr1a Nip7 Eed Selenot Rps23 Naa35 Hspa5 S100a1 Pttg1ip Ptdss2 Rps7 Adgre5 Wdr43 Pim1 Slc2a3 Avil Asns Ncam1 Cand1 Capns1
Il1r2 AC154213.2 Hprt1 Ces3b Ttk Sec24c Cops3 Igf1 Nsdhl Apod Slc35b1 Kcnn1 Ccl1 Dtl Esr1 Zfp207 RP23-348G3.1 Rsl1d1 Sin3a Eno3 Hikeshi Aamp Psma1 Ssbp1 Cdv3
H2-DMa Marcksl1 Ash1l Pabpn1 Rspo1 Ap1ar Psmd6 Atp5mc2 Cdk2ap1 Fam20c Ddx24 Nr5a1 Snora3 Ninj1 Klrc1 Iars1 Kat2a Fzd3 Gfer Synrg Hdgf BC005537 Ifna4 Oat Stx7
Serp1 Hsd17b10 Stx6 Baz1b Aqr Ufc1 Ctsb Dad1 Slc39a7 Crb3 Poldip3 Gpam Rrs1 Psmd3 Rnpep Kat7 Tbl1x Sema3b Phc2 Rnpepl1 Cpt1a Cdon Rps25 Lamtor4 Tubg1
Kcnc3 Pithd1 Usp10 Lamp2 Ddb1 Amd2 Sfxn1 Galnt2 Myom1 Csf2rb Nup88 Il12a Supt6 Mrpl39 Nudc Tuba3a Gcgr Dbp AC121113.2 Nup54 Trp53 Ell2 Stat5a Tap1 Anpep
Srgn Ctnnd1 Ckmt2 Fcf1 Suclg2 Fah Repin1 RP23-152G20.2 Mrpl35 Furin Ercc2 Dynll2 Sec61b Atp6ap1 Stmn1 Zfp574 Atp5mc1 AC102575.2 Cyb5a Pros1 Ccl9 Ctsa Taf1b Gltp Mapre3
Mxd4 CT030166.1 Cul1 Abcd4 Plrg1 Cdc50a Dap3 Cebpz Txndc17 Rpa3 Slc25a19 Tspan4 Rnh1 Map1lc3b SNOU83B Aldh3a2 S100a6 Plscr1 Smc2 Gsr Mogs Brd4 Psmd10 Mcm2 Plaur
Gucd1 Lin9 Pcnp Capn1 Idi1 Cel Bnip3l Ccna1 Trim59 Cul3 Hsbp1 Ncan Pimreg Ipo8 Gzmf 5S_RRNA Qrich1 Nono Fabp9 Rps6ka4 Acsl4 Gtf2h1 Eif1ax Fcna Prkcb
Csf3r Itgb2l Utp3 Psmb10 Dlgap4 Ncf1 Ube2s Sema4d Tmem176b Cd52 Kif20a Saa3 Tyrobp Aurkb Ak1 Prdx6 RP24-238B3.2 Isg20 Vapa AC154214.1 Bcat2 Evi2a Tagln3 Psma6 Sprr2k
Ssr3 Pgm2 Fmnl1 Tbx2 Psap Lamb2 AC153615.5 Eloa Nfkb1 Cacna1e Ptges3 Tiprl Slfn4 Mbnl1 Hltf Ngdn Mmp24 Igfbp2 Emg1 AC120869.1 Spcs2 Psma7 Slc23a3 AC124170.2 Tmem176a
Tcp10c Idh3g Dpy30 Tm9sf1 Isca2 Lman1 Pias2 Xpo7 Prm2 Hnrnph3 Cpsf4 Polr2j Fpgs Iqgap3 Tmsb10 Meis3 Kcnn4 Snu13 Ganab Slc72a1 Necap1 Notch1 Tkt AC123647.1 Spata13
Psmd1 Pck2 Dmrtb1 Tdrp Phf5a Ppm1b Sgcd Ubap2l Gm10481 Lamtor3 Slpi Rasa3 Igfbp7 Tex9 Hmgn1 Lypla2 Ptgir Exosc7 AC160411.1 Hsd3b1 Fam162a Ces2g Usp19 Ino80e Hsdl2
Fbln2 Fn1 Sec14l1 AC146299.1 Vcp Mrap Trp63 Ptrh1 Lmnb2 Kif22 Cbx7 Fubp1 Rmnd5a Tubb6 Fxyd3 Bkgd Cry1 Ccnb2 Zfp36 Pax4 Actr1b Pgd Rnf141 Kifc2 AC102376.1
N4bp1 Asap1 Tbrg4 Snx3 Acads Card19 Cmc2 RP23-388B5.1 S1pr4 Zwint Klf3 Mcm3 Arl2bp Taf15 Mrps18b Jup Slc7a5 Pcbp1 Ipo5 Rcc1 Phlda3 Cdca7 Sp1 Tmem37 Lyl1
Fam50a Macroh2a1 Uox Ubtf Iars2 Adsl Cask Klf13 a Epb41 Ccnt1 Kcnj9 Mnt Nsun2 Ret Gpr132 Tbxas1 Nhsl2 Jkamp Cyb5r4 Pcbd2 Lamp1 Etnk1 Leprot Nptn
Gnb1 Med24 Coro1b Timcc Kdm3b Taf11 Apoc2 Eci1 Arl4c Ctps1 Atp6v1b2 Chd1 Tekt1 Gnpda1 Usp18 Rnaseh2c Srp68 Alox12e Ctsl Fcgr1 Rpl7 Rab31 Sf3a2 AC160982.1 Smim11
Phpt1 Lsm2 Cst3 Pten Rcc2 R3hdm1 Anxa2 Park7 Kdm3a Cdca7l Stt3a Sf3a3 Stxbp1 Atp6v1g1 Rfc5 Atp2a3 Lars1 Commd9 Cd5l Rrh Slc25a1 Serpinb9g Fkbp1a Arfgef1 Prpsap1
G6pd2 Dpp7 Coq3 Snrpb Surf1 Ambra1 AC122038.1 Rps4x Srrm1 Nup62 Rpp25l Pfkfb3 Trp53inp2 SNORD77 Wdr48 Dnajb11 Timp2 Nt5dc2 AC154849.1 Cyc1 Racgap1 Edn2 Armc10 Eln Taf9
Gja8 Sf3b1 Itgam Glycam1 RP23-365O6.1 Ndufv1 Atp6v1c1 H2-Aa Gab2 Mrps26 Sry Lyz1 Prpf31 Egln2
